regulation of alternative mRNA splicing, via spliceosome
Canis lupus familiaris, Gene Ontology annotations

Any process that modulates the frequency, rate or extent of alternative splicing of nuclear mRNAs.

Identifier: GO:0000381
Synonyms: regulation of alternative nuclear mRNA splicing, via spliceosome
Parent terms: is a regulation of mRNA splicing, via spliceosome
Regulates: regulates alternative mRNA splicing, via spliceosome
Aspect: biological process
Evidence codes: IBA biological aspect of ancestor; IEA electronic annotation

Genes annotated directly: involved in, IBA; IEA (11):
- CELF3 (CUGBP Elav-like family member 3)
- CELF5 (CUGBP Elav-like family member 5)
- CELF6 (CUGBP Elav-like family member 6)
- KHDRBS2 (KH RNA binding domain containing, signal transduction associated 2)
- NOVA2 (NOVA alternative splicing regulator 2)
- RBM11 (RNA binding motif protein 11)
- RBM15 (RNA binding motif protein 15)
- RBM15B (RNA binding motif protein 15B)
- RBM7 (RNA binding motif protein 7)
- TIA1 (TIA1 cytotoxic granule associated RNA binding protein)
- YTHDC1 (YTH N6-methyladenosine RNA binding protein C1)

Genes annotated directly: involved in, IEA; IBA (5):
- A0A8I3Q3B3
- A0A8I3Q4U9
- LOC607384 (pre-mRNA-splicing regulator WTAP-like)
- RBFOX1 (RNA binding fox-1 homolog 1)
- WTAP (WT1 associated protein)

Genes annotated directly: involved in, IBA (12):
A0A8I3Q5U1, CELF1, CELF4, NOVA1, RBM14, RBM4B, SRSF10, SRSF3, SRSF5, SRSF7, SRSF9, TIAL1

Genes annotated directly: involved in, IEA (20):
DDX17, DDX5, HNRNPL, KHDRBS1, KHDRBS3, NSRP1, PTBP1, PUF60, RBFOX2, RBFOX3, RBM24, RBM25, RBM5, RBM8A, SF3A1, SMNDC1, SRRM4, THRAP3, THUMPD2, ZBTB7A
